# PMC4471824-mmc4.xlsx-Up-Downregulated Genes-Unnamed 11

Organism: Homo sapiens
Source: Enrichr library Rummagene signatures
Set type: gene sets mined from supplementary tables of open-access papers
Resource: https://rummagene.com/

Labelled up (26):
TMC8, SLC8A1, GPM6A, ATM, RUFY3, GSTA3, CCDC13, PNLIPRP2, GSTA1, GSTA5, PLEKHH2, ZG16, CTRB2, TRPS1, TBX3, NEFM, HPX, AFF3, TSPAN8, OGN, GSTA2, APOA2, CTRB1, USP2, ECM2,
OSR2

Study: PMC4471824
